Compounds and their targets, DrugCentral
Organism: Canis familiaris

adenosine triphosphate: Endoplasmin (HSP90B1; pIC50 5.49; membrane other)
avanafil: cGMP-specific 3',5'-cyclic phosphodiesterase (PDE5A; pIC50 8.28; enzyme)
celecoxib: Cyclooxygenase 2; Prostaglandin G/H synthase-2; Uncharacterized protein (PTGS2; pIC50 6.05; enzyme)
celecoxib: Prostaglandin G/H synthase 1 (PTGS1; pIC50 5.25; enzyme)
digitoxin: Sodium/potassium-transporting ATPase subunit alpha-1 (ATP1A1; pIC50 8.1; transporter)
digoxin: Sodium/potassium-transporting ATPase subunit alpha-1 (ATP1A1; pIC50 6.3; transporter)
dopamine: Beta-2 adrenergic receptor (ADRB2; pKi 4.3; gpcr)
epinephrine: Beta-2 adrenergic receptor (ADRB2; pKi 6.18; gpcr)
isoprenaline: Beta-2 adrenergic receptor (ADRB2; pIC50 6; gpcr)
naftopidil: Beta-2 adrenergic receptor (ADRB2; pKi 6; gpcr)
norepinephrine: Beta-2 adrenergic receptor (ADRB2; pKi 5.3; gpcr)
phenylbutazone: Cyclooxygenase 2; Prostaglandin G/H synthase-2; Uncharacterized protein (PTGS2; pIC50 5.42; enzyme)
propranolol: Beta-2 adrenergic receptor (ADRB2; pIC50 7.77; gpcr)
sildenafil: cGMP-specific 3',5'-cyclic phosphodiesterase (PDE5A; pIC50 9; enzyme)
sotalol: Beta-2 adrenergic receptor (ADRB2; pIC50 5.3; gpcr)
sulpiride: D(2) dopamine receptor (DRD2; pIC50 6.7; gpcr)
tiquizium: Muscarinic acetylcholine receptor (CHRM1; pKi 8.7; gpcr)
tiquizium: Muscarinic acetylcholine receptor (CHRM2; pKi 8.94; gpcr)
tiquizium: Muscarinic acetylcholine receptor (CHRM3; pKi 9.11; gpcr)
